GO term: guanidinoacetate N-methyltransferase activity
Species: Danio rerio
Database: Gene Ontology annotations
Description: Catalysis of the reaction: S-adenosyl-L-methionine + guanidinoacetate = S-adenosyl-L-homocysteine + creatine + H+.
Identifier: GO:0030731
Parent terms: is a S-adenosylmethionine-dependent methyltransferase activity
Aspect: molecular function
Evidence codes: IBA biological aspect of ancestor; IEA electronic annotation

Genes annotated directly (1):
- gamt (guanidinoacetate N-methyltransferase): enables, IEA; IBA
